# CDX2 (caudal type homeobox 2)

Organism: Homo sapiens
Source: ChEA3 tissue library, ovary
Content: genes co-expressed with the factor in samples of this tissue

Co-expressed genes (300):
PCDH8P1 EPS8L3 APOBEC1 LY6G6D DDC GLYATL3 OR7D1P RP11-432I13.5 RP11-701B6.1 AP000275.64 RP11-68D16.1 ATG4AP1 RP11-160N1.11 DEFA6 DAMA-236L13.19 CHCHD2P5 RP11-43A1.1 RP11-230C9.1 PRMT5P1 RP4-682E18.1 RP11-123C5.5 RP11-680G24.1 RP11-626A5.2 RP11-169D4.3 AC024937.2
MTND4P11 RPS6P16 RP11-535N6.2 AC004004.2 RP11-807E13.2 AIFM1P1 RP11-116B19.2 CH17-248H7.3 ALG3P1 HMGB1P31 ZNF971P PHGR1 HMGB1P12 AC005077.5 RP11-111F5.6 CYCSP38 TRIM60P17 OLFM4 RP11-383G10.3 RP1-138B7.4 GAPDHP42 RP11-319C21.1 RP1-128O3.5 RPL21P121 MYO1A
SSMEM1 AC004837.3 OR7D4 RP11-504G3.4 USP9YP4 RFKP2 RPL30P4 RP13-580B18.1 TMEM238L PHB1P14 RPL7AP65 UBE2V2P2 GAPDHP67 PCOTH SUMO2P3 HNRNPA1P19 RPL7P26 RP11-368M16.7 AC009965.1 DUX4L4 APOOP4 RP5-1061H20.3 AC004938.5 RP11-552E4.3 GPA33
OR5AN1 CMB9-14B22.1 EIF4E2P2 RP11-1099M24.8 AC006539.2 RP11-83M16.1 PARP4P3 SFTPC SFTPA1 RPL21P103 RP11-378J18.6 RP11-726G23.12 DUX4L28 AC074121.4 NACAP6 INSL3 LGALS4 RSL24D1P4 CYP2S1 RP11-546B8.5 RP11-366L18.1 RPS12P18 RP1-49C23.1 FAM3D MCRIP2P1
RP11-156F23.2 PRH1 RPS15AP24 HSPE1P6 DPEP1 KB-226F1.4 RP1-177A13.1 MTCO1P42 C8orf74 EIF4A2P4 RP11-719K4.3 RPS15AP38 NACAP5 RP11-416L21.1 RP11-1212A22.7 RP11-73B2.6 CTC-505O3.1 RP11-26H16.1 PEBP1P2 RPL12P36 PDCD5P2 RP11-445N18.3 RP11-27M5.1 KRT18P46 RP11-405A12.1
RP1-273G13.2 CCT5P1 RP11-407P18.1 RP11-164A6.1 RP11-216M21.9 AC013262.1 NPIPB7 CLRN3 CTD-2224J9.8 PABPC5 STX19 RPL7P45 HMGB1P9 GMCL2 CTD-2290P7.1 FAM238B RP11-112N19.2 AC005019.2 RP11-240E2.2 CTD-2515H24.1 ARL6IP1P3 SMIM24 PFN1P11 RP11-603K19.1 RP11-301G23.1
RP11-433O3.1 RP11-366M4.1 AC104634.3 RPL37P1 TPT1P14 AC007041.2 RP11-734J24.1 RP1-7G5.5 SPDYE17 CES2 RP11-662B19.1 RP11-400K9.1 C11orf40 CH17-39B16.1 RP11-200A13.2 TXNP4 IGHVII-28-2 RP1-303A1.1 PRSS3 LY6G6F HSPE1P2 PSMD4P1 RPL13AP23 RPL23AP78 RP5-878I13.1
RPL23AP18 MEP1A KRT18P49 AB019441.29 CXorf66 RP11-681N23.1 CTD-2183H9.3 AP000281.1 RP11-385J1.3 RP11-522B15.6 ARPC3P5 RPL23AP15 MBLAC1 RP11-84H6.1 EEF1E1-BLOC1S5 RPS20P2 VTI1BP2 SLC18A2 UQCRBP1 AC097711.1 HMGCS2 AHCYP4 RP11-254G11.1 RP11-151F5.2 EEF1A1P21
PIWIL1 AADACL3 VTI1BP1 KRT18P48 PPIAP19 KRT8P36 APOOP5 GPR32 MESP2 PBOV1 CLLU1 RPL3P10 CLCN1 GPR15LG NYAP2 DUXA RP11-30K9.1 RP11-429P3.2 CTD-2538A21.1 FOXA3 PRH1-PRR4 RPL30P7 RP11-466F5.4 TFF3 CATSPERQ
PPIAP33 GNL2P1 CTD-2244C20.1 XXBAC-B444P24.10 AP000347.4 RP11-336N8.3 PHF24 PPIAP11 PPIAP6 KRT18P66 RP11-255M6.1 VN1R2 BANF1P2 RP11-64D22.1 ENPP6 ATF4P4 RP11-203F10.6 VIL1 CAMKMT RP11-317B17.3 RPS4XP7 AC068533.7 GAPDHP59 PSPHP1 RP11-12D5.5
CTD-2561J22.2 AC021016.7 RPL21P116 AC018463.5 OR4G11P RP11-16F15.2 GGNBP1 RP11-219G10.1 HNRNPCP4 RPL36P2 H3P44 TPT1P1 VDAC1P7 C1orf53 CTB-47B8.1 ERN2 TRAT1 ACY3 RPL27AP RPL21P65 AC009362.2 R3HDML TXNP1 RAD21L1 CTC-398G3.6
PRAP1 PITX2 RPL21P11 RPL21P39 SPINT3 SLC39A5 RP11-436H11.1 CABCOCO1 NHERF4 AC114783.1 RP11-173A6.2 NANS ARHGDIG TSPAN8 PLEKHA3P1 SERGEF CFC1 RPL34P18 ZNF624 HSPD1P16 PRH2 RPS6P22 C11orf21 COX6B1P3 CCNI2
